Transcription factor: ZNF585B (zinc finger protein 585B)
Species: Homo sapiens
Database: ChEA3 tissue library, adipose
Content: genes co-expressed with the factor in samples of this tissue

Co-expressed genes (300):
SFT2D2, TBC1D32, ZNF665, ODF2L, FBXL20, DENND2C, RPAP2, ZKSCAN3, CYB5R5, HYKK, LRRC57, HELB, VPS13B, ZNF713, SLC35E3, FRK, ZNF347, OLA1P3, ZNF519, GABPB2, MTRFR, CCDC125, PDE6A, ATXN3, NEDD4,
AL023806.1, UNC80, ANKRD36BP2, TEX9, MIPOL1, ZNF470, CCDC122, PGM5P2, INTU, ZNF660, FAM228B, ZSCAN30, ZNF670-ZNF695, CCDC30, KIF6, ARHGEF9, SPEF2, FAM227A, LINC02898, ZNF791, ADGRF1, NOPCHAP1, HTN1, ASB3, CFAP251,
RNFT2, ZNF431, KPNA5, TNFRSF9, ATP10B, ABI2, C4BPB, SLC27A5, HYPK, SPINK9, RASEF, MCF2L2, WDPCP, NPAP1, EFHC1, C12orf76, FSIP2, RP11-455G16.1, FAM241A, PATE4, IYD, BLOC1S6, SLC6A20, MBD5, RP5-1000K24.2,
OR7D2, ATP9B, ALG11, ZNF814, CYP3A5, CA5A, MYLK3, ZNF674, LIN28A, REL, NBPF9, GADL1, HTN3, C2orf81, KYNU, ZNF554, GPR82, KIAA1328, ZNF667, ZNF562, C2CD3, ZNF587, TYW5, ZC3H11D, GRM6,
GOSR1, SULT1B1, NOS1, EYS, TMEM45A, USP8, ABCC9, PEX26, KCNA7, TCEANC2, SHISA9, GLB1L3, MAB21L3, CNOT4, AKR1B15, RP11-169L17.3, ADAMTSL3, CFAP97D1, CYB5R4, ZNF264, RPS6KA5, RBM28, ASTN2, BCAS4, ZNF714,
STK33, SLC60A2, CFAP74, ZNF440, DPY19L2P2, SPIRE2, ACBD7, OPHN1, TBC1D8B, SMAD2, FTO, KIAA2012, RP11-10O17.1, GOLGB1, ZBTB8A, TTC34, NCMAP, CATSPER2, ZNF620, FUT2, C4orf36, ZNF774, KAT6B, RP11-231P20.2, UTS2B,
DCDC1, AC008072.1, AGO3, AK9, EYA3, MTPAP, HTRA4, TMEM212, XRCC2, SSBP2, CTCFL, ADGRD2, ANKRD36B, ZFP42, PXYLP1, CYSLTR1, RP11-124L9.2, SLFN12L, TCF23, ALOX12P2, CTD-2311M21.2, TCAF2, SEC14L6, BRD10, USF3,
PLEKHA5, TMEM236, RNF115, PPP5D1P, DNAJC10, UGT1A1, SH2D3A, PCDHA9, NIBAN3, MAP3K13, POU2AF1, HAMP, KCNJ6, UBN2, NSRP1, LRRC74B, ANXA13, SPDYE16, PACRGL, FIRRM, PCDHGA6, FAM47E, ZNF486, ZNF793, NWD1,
ZNF556, BOD1L1, CFAP54, RP11-153M7.3, PEAK1, LRRK1, TFPI, CLASP1, RP11-58E21.1, PARP15, ST8SIA5, XPNPEP3, CYP20A1, ZNF365, KMT2A, SPIB, PHF3, MAS1, TMEM116, RP11-44D5.1, RUNX1T1, LRTOMT, SGSM1, CATSPERG, IRGQ,
PCM1, CNKSR3, GYG2P1, ZNF7, CEACAM22P, PLEKHD1, ORC4, ZC3H8, ZNF675, STMND1, INO80C, RP11-526A4.1, GABRB3, TMEM182, LDHAL6CP, CTD-2521M24.4, CCDC90B, CCDC150, PHACTR4, ACSM2A, GSG1, CYP4V2, NHSL2, POTEC, ZNF439,
GALR1, PTGES3L, TSPAN10, ZC3H12D, TRIM73, NRDE2, OR7E94P, MORC4, SCAI, ZNF493, ZC3H14, SLC19A4P, DNAH7, CCDC144A, AC016712.1, BDP1, AGBL1, ANKRD20A19P, FLACC1, MDM4, MPV17L, MTCO1P1, C17orf75, ABHD12B, GMEB1,
ZNF273, BPTF, ZFHX4, SHPRH, ACSM2B, ZNF549, MROH7, ANKLE1, ZNF716, RDH16, ACKR2, ZNF737, MORN3, WTIP, CDC20B, CYP4F8, ZNF490, CDH8, P2RX5-TAX1BP3, PCDH11X, CRX, LPAL2, KLRD1, ZNF606, L2HGDH
